Organism: Saccharomyces cerevisiae S288C
Source: Alliance of Genome Resources disease annotations
Evidence codes: IEA electronic annotation; ISS sequence or structural similarity

Associated genes (1):
- SEC23 (GTPase-activating protein SEC23): implicated via orthology, IEA based on SEC23B (Hsa) | implicated, ISS based on SEC23B (Hsa) PMID:30065114

Disease: congenital dyserythropoietic anemia type II
A congenital dyserythropoietic anemia characterized by mild to severe anemia, bi- and multinucleated erythroblasts in bone marrow, jaundice and splenomegaly and may lead to liver iron overload and gallstones that has material basis in homozygous or compound heterozygous mutation in the SEC23B gene on chromosome 20p11.23.
Identifier: DOID:0111401
Synonyms: CDA II; CDAN2; CDA type 2; CDA type II; congenital dyserythropoietic anaemia type 2; congenital dyserythropoietic anaemia type II
Parent terms: is a autosomal recessive disease; is a congenital dyserythropoietic anemia
